Organism: Xenopus laevis
Source: Alliance of Genome Resources disease annotations
Evidence codes: IEA electronic annotation

Associated genes (2):
- slc6a9.L (solute carrier family 6 member 9 L homeolog): implicated via orthology, IEA based on SLC6A9 (Hsa)
- slc6a9.S (solute carrier family 6 member 9 S homeolog): implicated via orthology, IEA based on SLC6A9 (Hsa)

Disease: idiopathic scoliosis
A scoliosis with no known cause.
Identifier: DOID:0060250
Parent terms: is a scoliosis
